microRNA set: negative regulation of beta-catenin-TCF complex assembly (GO:1904864)
Species: Mus musculus
Database: miEAA, GO Annotations indirect mature

microRNAs (9):
mmu-miR-202-5p mmu-miR-343 mmu-miR-758-3p mmu-miR-3473c mmu-miR-145a-5p mmu-miR-124-3p mmu-miR-124-5p mmu-miR-712-5p mmu-miR-202-3p
